ciliary inversin compartment
Danio rerio, Gene Ontology annotations

Proximal part of the ciliary shaft to which the inversin protein (also called Inv) specifically localizes. The inversin compartment appears to have a different protein composition than the rest of the cilium, although there is no structure that separates it form the distal part of the cilium.

Identifier: GO:0097543
Synonyms: cilial inversin compartment; cilium inversin compartment; flagellar inversin compartment; flagellum inversin compartment; Inv compartment of the cilium
Parent terms: is a cellular anatomical structure; part of cilium
Aspect: cellular component
Evidence codes: IBA biological aspect of ancestor

Genes annotated directly (1):
- nphp3 (nephronophthisis 3): is active in, IBA
